GOCC_NEURON_PROJECTION_CYTOPLASM
Mus musculus, MSigDB 2026.2.Mm, GO cellular component

neuron projection cytoplasm

Exact source: GO:0120111

Members (119):
Nefl Actr10 Hap1 Ap3m1 Cdkl5 Pick1 Hdac6 Klhl17 Kif1b Arc Ap3b1 Trak1 Oprm1 Kif17 Ank3 Kif3b Rab21 Trim46 Armcx6 Kif5a Fmr1 Stau1 Eif4ebp2 Mgarp Flot2
Armcx1 Ap3d1 Pqbp1 Madd Bloc1s5 Kif5c Uhmk1 Snapin Ap3s1 Rab27b Hip1r Kcnab1 Neto1 Agbl4 Abhd12 Rangap1 Dync1h1 Uchl1 Kif21a Hpca Grik3 Map6 Bloc1s4 Htt Spg7
Camk2a Chrna2 Armcx3 Map2 Kifc2 Arl8b Dynll1 Cttn Gria2 Kif21b Grik2 Hsbp1 Kifap3 Hnrnpab Agtpbp1 Stau2 Map2k1 Arl8a Armcx2 Bloc1s3 Mapk8ip3 Zc3h14 Kif1c Nefh Spast
Hspb1 Septin9 Abhd13 Bsn Hif1a Armc10 Ranbp1 Dtnbp1 Gabarapl1 Baiap2 Pafah1b1 Ap3m2 Bloc1s2 Ap3s2 Hnrnpa2b1 Dync1i1 Tmem108 Kif5b Bloc1s1 Kif3a Lrrk2 Dlg4 Ada Kif1a Ap3b2
Kif3c Mapk8 Sybu Dlg2 Wasf1 Sod1 Ckap5 Wls Mapk1 Rab17 Bloc1s6 Dst Caly Map2k4 Canx Kif2a Map1a Trak2 Ndel1
